Paranasal sinus cancer adult
Homo sapiens, Enrichr library Rare Diseases GeneRIF ARCHS4 Predictions

Set type: genes associated with a disease
Resource: https://www.ncbi.nlm.nih.gov/gene/about-generif

Genes (200):
CD81, ANXA5, SBNO2, MYO1C, PFKFB3, MGAT1, TRIM25, MAPKAP1, SZRD1, SQOR, COPG1, PLXNB2, RHOC, PTBP1, ACTR2, PNPLA6, MYOF, CCAR2, SHC1, TNIP1, HDGF, CLCN7, KHSRP, CTNNA1, EIF4G1,
MVP, ANAPC2, NOP9, UPF1, LMNA, P4HB, TIMP2, SEC61A1, LRP10, FAM120A, TBC1D2B, CAPN2, CRTAP, MAN2B1, KDM5C, LAMP1, GPR107, GRN, SART1, CD68, CYFIP1, TFE3, AP1B1, RER1, CENPB,
GATAD2A, PKM, MGAT4B, AKT1, TRAF7, GRINA, TRIP10, UNC93B1, FLNA, CAPZB, YKT6, TNS3, CALR, LRRC59, ACTN4, ISY1-RAB43, MYH9, HNRNPUL1, PLCB3, CTSD, S100A11, PHRF1, SNX9, NAGLU, MICALL1,
ADAM9, NEK6, GNG12, NDST1, SUPT6H, ARHGEF11, PLEKHM2, ZDHHC5, ANKRD52, INPPL1, WDR81, HEXB, ETF1, ACTN1, MYO9B, CNOT12, TSPAN4, RAB35, ABCD1, FLII, MOGS, METRNL, LHFPL2, CHMP4B, BLTP2,
RAB5C, MLEC, CMTR1, WDR1, PSAP, TMBIM1, MYO1E, TLN1, CAPG, CHPF2, TPM4, ARHGEF2, TICAM1, U2AF2, KLF16, RNH1, ABL1, SRC, ZC3H12A, GANAB, SDF4, OGFR, SQSTM1, PDCD6IP, LMNB2,
ELF4, CAPN1, CTSB, TTYH3, GAK, BAX, ABCC1, SCAF1, ATP13A3, RHOA, SPSB1, PPIF, SNX33, TPD52L2, APH1A, SMG5, NUCB1, TAOK2, SEPTIN9, LASP1, TBC1D2, IRAK1, PI4K2B, RAB7B, NELFB,
GNB2, HMGXB3, PPARD, MMP14, SLC4A2, VIM, SENP3, EIF3B, B4GALT5, MAPKAPK2, RAD23B, PES1, SPHK1, ARHGAP31, SURF4, AKT1S1, PRRC2A, PLAUR, ITGB5, PACSIN2, TMEM127, DNM2, RAPGEF1, PTPN1, LGALS1,
BCL3, EIF4H, STK24, FOSL2, NIBAN2, TRIP12, INCENP, UBE2Z, VCP, RNPEP, HDLBP, CAPNS1, GNAI2, PI4K2A, NOTCH2, CCDC71, CTSZ, SELENON, NACC1, ANXA11, ERF, GNS, HNRNPL, SLC39A7, EHD4
